# Sick Building Syndrome

Organism: Homo sapiens
Source: Harmonizome dataset CTD Gene-Disease Associations
Set type: disease
Association: gene-disease associations by manual literature curation
Measurement: association by literature curation

An extrinsic allergic alveolitis that is characterized by a set of symptoms such as headache, fatigue, eye irritation, and breathing difficulties that affect workers in modern airtight office buildings. The disease is caused by indoor pollutants (as formaldehyde fumes, particulate matter, or microorganisms), and the symptoms tend to disappear when affected individuals leave the building. (Human Disease Ontology, DOID_2710)

Genes (1):
PNPLA6

Link: http://ctdbase.org/detail.go?type=disease&acc=MESH:D018877
